# Growth Disorders

Organism: Rattus norvegicus
Source: Rat Genome Database disease ontology annotations
Evidence codes: IEP expression pattern; ISO sequence orthology

Deviations from the average values for a specific age and sex in any or all of the following: height, weight, skeletal proportions, osseous development, or maturation of features. Included here are both acceleration and retardation of growth.

Genes annotated directly (38):
- Rnf135 (ring finger protein 135): ISO from CTD PMID:17632510
- Cntn4 (contactin 4): ISO from CTD PMID:15106122
- Mtx2 (metaxin 2): ISO from ClinVar
- Igf2 (insulin-like growth factor 2): ISO from CTD PMID:9349812
- Atrx (ATRX, chromatin remodeler): ISO from CTD PMID:19291773
- Bub1b (BUB1 mitotic checkpoint serine/threonine kinase B): ISO from CTD PMID:15475955
- Pthlh (parathyroid hormone-like hormone): ISO from CTD PMID:20170896
- Lpar1 (lysophosphatidic acid receptor 1): ISO from CTD PMID:11087877
- Secisbp2 (SECIS binding protein 2): ISO from CTD PMID:19602558
- Gh1 (growth hormone 1): ISO from CTD PMID:15151564 | treatment, ISO PMID:10618886
- Avpr2 (arginine vasopressin receptor 2): ISO from CTD PMID:19703807
- Adamtsl2 (ADAMTS-like 2): ISO from CTD PMID:18677313
- Nppc (natriuretic peptide C): ISO from CTD PMID:17676597
- Sh3pxd2b (SH3 and PX domains 2B): ISO from CTD PMID:19669234
- Igfals (insulin-like growth factor binding protein, acid labile subunit): ISO from CTD PMID:14762184
- Tinf2 (TERF1 interacting nuclear factor 2): ISO from CTD PMID:18252230
- Hmox1 (heme oxygenase 1): ISO from CTD PMID:9884342
- Ltbp3 (latent transforming growth factor beta binding protein 3): ISO from CTD PMID:19344874
- Dnmt3a (DNA methyltransferase 3 alpha): ISO from CTD PMID:24614070
- Aff4 (ALF transcription elongation factor 4): ISO from CTD PMID:25730767
- Fgd1 (FYVE, RhoGEF and PH domain containing 1): ISO from CTD PMID:10930571
- Ercc6 (ERCC excision repair 6, chromatin remodeling factor): ISO from CTD PMID:18628313
- Fgfr3 (fibroblast growth factor receptor 3): ISO from ClinVar PMID:10053006
- Tbx15 (T-box transcription factor 15): ISO from CTD PMID:19068278
- Pqbp1 (polyglutamine binding protein 1): ISO from CTD PMID:14634649
- Rai1 (retinoic acid induced 1): ISO from CTD PMID:18285828
- Atp7a (ATPase copper transporting alpha): ISO from CTD PMID:23064757
- Cbl (Cbl proto-oncogene): ISO from CTD PMID:20694012
- Igf1r (insulin-like growth factor 1 receptor): ISO from CTD PMID:14657428
- Jak2 (Janus kinase 2): IEP PMID:23715123
- Igf1 (insulin-like growth factor 1): ISO PMID:8857020
- Pnpo (pyridoxamine 5'-phosphate oxidase): ISO from ClinVar PMID:24266778
- Idh2 (isocitrate dehydrogenase (NADP(+)) 2): ISO from CTD PMID:27469509
- Ahr (aryl hydrocarbon receptor): ISO from CTD PMID:20961953
- Kcnma1 (potassium calcium-activated channel subfamily M alpha 1): ISO from CTD PMID:28242822
- Ache (acetylcholinesterase): ISO from CTD PMID:22898132
- Cyp1a2 (cytochrome P450, family 1, subfamily a, polypeptide 2): ISO from CTD PMID:20961953
- Pik3ca (phosphatidylinositol-4,5-bisphosphate 3-kinase, catalytic subunit alpha): ISO from CTD PMID:22729222

Further genes annotated to more specific terms (284):
G6pc1, Fos, Il1a, Aldh18a1, Cdkn1c, Atp9a, Zfp668, Dusp5, Iars1, Nup88, Phka1, Lig4, Des, Adipoq, Gstm1, Casp3, Pdx1, Smc3, Gstt1, Thrb, Nfe2l2, Trmt10a, Acta1, Col11a2, Hadha,
Tff3, Vdr, Ryr2, Cyp11b1, Fn1, Son, Hephl1, Col2a1, Fitm2, Otc, Mdm2, Mcm5, Aff2, Poc1a, Slc2a3, Dclre1b, Psmc1, Fbxo22, Agtr1a, Smc5, Ints1, Naa10, Trip12, Ror2, Dnmt1,
Star, Ptgs2, Faslg, Cntnap1, Nf1, Pnpla8, Cdt1, Myh7, Cps1, Pycr1, Dhcr24, Slc25a24, Dph1, Ptpn11, Anapc2, Pcgf2, Rspry1, Dlk1, Cul4b, Ptger3, Abcb1a, Adipor2, Mmp2, Chd7, Pole,
Slc2a1, Donson, Puf60, Slfn14, Arg1, Chst3, Huwe1, Ndufa13, Ubr1, Scn8a, Fbln1, Sprtn, Ghsr, Rtel1, Orc1, Rbp1, Zfp407, Mcm3, Dock7, Bcs1l, Camta1, Agk, Irs1, Ihh, Atp5f1a,
Rapsn, Nipbl, Grin2a, Fto, Piezo2, Lonp1, Zpr1, Spag16, Cdk10, Cdc45, Muc2, Serpine1, Nr3c1, Rarg, Sod1, Ears2, Psph, Dync1h1, Samd9, Dars1, Mmp14, Kif15, Dkc1, Srebf1_v2, Smarca4,
Tert, Kmt2a, Shox1, Thra, Pdgfb, Cyp11b2, Smc1a, Ufc1, Cacna1c, Igf2r, Atp5f1b, Hnf4a, Pcnt, Ckap2l, Asah1, Dll1, Acan, Agrn, Fra10ac1, Nalcn, Glud1, Ryr1, Musk, Emg1, Ace,
Adipor1, Prdx6, Cyp1a1, Maf, Esrrg, Grik2, Nos1, Bax, Adss1, Arid1b, Phkb, Acta2, Fgfrl1, Slc30a2, Muc4, Fgfr2, Sin3a, Hspa9, Pomc, Farsb, Mthfd1, Apoh, B3gat3, Gins3, Pot1,
Tmpo, Aldh5a1, Lemd2, Nhej1, Aspm, Gpkow, Dbr1, Agtr2, Nde1, Chrnd, Slc38a2, Hsd11b2, Fas, Hdac2, Elk1, Agt, Map2k2, Ren, Cdc6, Cad, Rad50, Polr3a, Gmnn, Srebf1, Slf2,
Comt, Antxr1, Phka2, Cacna1d, B3glct, Pparg, Bmp4, Lig1, Unc13a, Abca2, Cyp11a1, Lep, Wdr4, Ghrl, Cth, Pck1, Slc30a7, Ecel1, Kdm6a, Orc6, Mcm7, Orc4, Top3a, Szt2, Pdgfa,
Pik3r1, Apoe, Skic2, Asxl3, Psat1, Crebbp, Ppp1r15b, Grhl2, Bmp5, Shox2, Bcl2, Igfbp3, Gldn, Spin4, Dusp1, Rdh11, Hdac1, Rybp, Ski, Smad4, Nos3, Slc2a2, Vps13d, Ptf1a, Srcap,
Nsmce2, Muc1, Blm, Unc50, Phkg2, Dok7, Papss2, Grin2b, Gria1, Irs2, Nos2, Dnmt3b, Nbas, Bltp1, Fibp, Ctbp1, Skic3, Tbce, Gdnf, Phgdh, Rttn, Ncdn, Ddx3x, Ppargc1a, Gfra4,
Ung, Phf6, Cpap, Tfam, Mecp2, Fbn1, Ptchd1, Slc10a7, Myh11

Identifier: DOID:9006257
Synonyms: Growth Disorder; Stunted Growth; Stunting
Parent terms: is a Pathologic Processes
Child terms with annotated genes: glycogen storage disease IX (4); acrocapitofemoral dysplasia (1); Borjeson-Forssman-Lehmann syndrome (1); PSPH deficiency (1); Ogden syndrome (1); spondyloepimetaphyseal dysplasia, Pakistani type (1); Fontaine progeroid syndrome (1); DNA ligase IV deficiency (1); Meier-Gorlin syndrome (15); hypoparathyroidism-retardation-dysmorphism syndrome (1); chromosome 17q11.2 deletion syndrome (2); syndromic X-linked intellectual disability Turner type (4); syndromic X-linked intellectual disability Cabezas type (1); Leri-Weill dyschondrosteosis (2); severe combined immunodeficiency 124 (1); Weill-Marchesani syndrome 2 (1); neurodevelopmental disorder with cataracts, poor growth, and dysmorphic facies (1); neurodevelopmental disorder with spasticity and poor growth (1); diphthamide deficiency syndrome 1 (1); Al Kaissi syndrome (1); Tayoun-Maawali syndrome (1); Peters plus syndrome (1); Clark-Baraitser syndrome (2); Larsen-like syndrome B3GAT3 type (3); Winchester syndrome (1); Bainbridge-Ropers syndrome (1); X-linked intellectual disability-hypotonic facies syndrome-1 (2); microcephaly, growth deficiency, seizures, and brain malformations (1); Siddiqi syndrome (1); neurodevelopmental disorder with poor growth, spastic tetraplegia, and hearing loss (1); neurodevelopmental disorder with poor growth and behavioral abnormalities (1); hereditary spastic paraplegia 9A (1); brachydactyly type E2 (1); Ruijs-Aalfs syndrome (1); CODAS syndrome (1); Floating-Harbor syndrome (2); SHORT syndrome (1); Ayme-Gripp syndrome (1); geleophysic dysplasia (3); SHOX-related short stature (1); Filippi syndrome (1); GAPO syndrome (1); spondylometaphyseal dysplasia corner fracture type (2); Tatton-Brown-Rahman syndrome (2); Johanson-Blizzard syndrome (1); IGF1R-RELATED DISORDER (1); Short Stature, Amelogenesis Imperfecta, and Skeletal Dysplasia with Scoliosis (1); Neurodevelopmental Disorder with Growth Retardation, Dysmorphic Facies, and Corpus Callosum Abnormalities (1); Growth Mental Deficiency Syndrome of Myhre (2); Retinal Dystrophy, Juvenile Cataracts, and Short Stature Syndrome (1); Tsukahara Syndrome (1); Epithelial Squamous Dysplasia, Keratinizing Desquamative, of Urinary Tract (1); Turnpenny-Fry Syndrome (1); Wittwer Syndrome (2); SHORT STATURE AND ADVANCED BONE AGE, WITH OR WITHOUT EARLY-ONSET OSTEOARTHRITIS AND/OR OSTEOCHONDRITIS DISSECANS (1); Pili Torti, Developmental Delay, Neurological Abnormalities (1); Wiedemann-Steiner syndrome (5); Silver-Russell Syndrome 3 (1); GROWTH RETARDATION, INTELLECTUAL DEVELOPMENTAL DISORDER, HYPOTONIA, AND HEPATOPATHY (1); Fetal Growth Retardation (176)
